cytoplasm organization
Danio rerio, ZFIN single-gene phenotypes, by affected structure or process

A process that is carried out at the cellular level which results in the assembly, arrangement of constituent parts, or disassembly of the cytoplasm. The cytoplasm is all of the contents of a cell excluding the plasma membrane and nucleus, but including other subcellular structures.

Identifier: GO:0007028
Synonyms: cytoplasm organisation
Parent terms: is a cellular component organization
Child terms with annotated genes: vitellogenesis (2); germ plasm assembly (1)
Aspect: biological process

Genes whose perturbation gives this phenotype (1):
- dchs1b (dachsous cadherin-related 1b): (process quality) dchs1b<fh275/fh275>; e116Tg ZDB-PUB-150711-1

Further genes annotated to more specific terms (3):
- gper1 (G protein-coupled estrogen receptor 1)
- buc (bucky ball)
- fshb (follicle stimulating hormone subunit beta)
